Organism: Arabidopsis thaliana
Source: Gene Ontology annotations
Aspect: cellular component
Evidence codes: IBA biological aspect of ancestor; IEA electronic annotation; ISS sequence or structural similarity

Genes annotated directly (2):
- AT1G14650 (SWAP (Suppressor-of-White-APricot)/surp domain-containing protein / ubiquitin family protein): part of, ISS
- ELF9 (RNA binding (RRM/RBD/RNP motifs) family protein): part of, IBA; IEA

Genes annotated directly: part of, IBA (12):
- AT4G08580 (microfibrillar-associated protein-like protein)
- AT1G25682 (coiled-coil protein (DUF572))
- AT1G25988 (coiled-coil protein, putative (DUF572))
- AT4G21660 (proline-rich spliceosome-associated (PSP) family protein)
- AT1G80930 (MIF4G domain-containing protein / MA3 domain-containing protein)
- AT1G01350 (Zinc finger (CCCH-type/C3HC4-type RING finger) family protein)
- AT2G44200 (pre-mRNA splicing factor domain-containing protein)
- AT5G17900 (microfibrillar-associated protein-like protein)
- AT3G05070 (Cwf18 pre-mRNA splicing factor)
- AT4G01023 (RING/U-box superfamily protein)
- AT1G31870 (pre-mRNA-splicing factor of RES complex protein)
- AT5G06420 (Zinc finger (CCCH-type/C3HC4-type RING finger) family protein)

Further genes annotated to more specific terms (51):
- MAC3A (MOS4-associated complex 3A)
- PRP39 (Tetratricopeptide repeat (TPR)-like superfamily protein)
- AT1G20580 (Small nuclear ribonucleoprotein family protein)
- ATU2AF65A (U2 snRNP auxilliary factor, large subunit, splicing factor)
- AT5G28740 (Tetratricopeptide repeat (TPR)-like superfamily protein)
- AT2G33435 (RNA-binding (RRM/RBD/RNP motifs) family protein)
- MAC5A (CCCH-type zinc fingerfamily protein with RNA-binding domain-containing protein)
- AT5G25230 (Ribosomal protein S5/Elongation factor G/III/V family protein)
- MAC5B (CCCH-type zinc fingerfamily protein with RNA-binding domain-containing protein)
- AT3G07590 (Small nuclear ribonucleoprotein family protein)
- EMB2816 (Small nuclear ribonucleoprotein family protein)
- U1-70K (U1 small nuclear ribonucleoprotein-70K)
- AT5G41770 (crooked neck protein, putative / cell cycle protein)
- AT3G51110 (Tetratricopeptide repeat (TPR)-like superfamily protein)
- SmD3 (snRNP core protein SMD3)
- AT3G48840 (RNA-binding (RRM/RBD/RNP motifs) family protein)
- AT4G16200 (SWAP (Suppressor-of-White-APricot)/surp domain-containing protein)
- AT3G49130 (SWAP (Suppressor-of-White-APricot)/surp RNA-binding domain-containing protein)
- AT1G03140 (splicing factor Prp18 family protein)
- AT2G32050 (cell cycle control-like protein (DUF572))
- AT4G02840 (Small nuclear ribonucleoprotein family protein)
- AT5G06520 (SWAP (Suppressor-of-White-APricot)/surp domain-containing protein)
- AT3G10845 (RNA-binding (RRM/RBD/RNP motifs) family protein)
- AT3G11500 (Small nuclear ribonucleoprotein family protein)
- AT4G03120 (C2H2 and C2HC zinc fingers superfamily protein)
- AT5G64270 (splicing factor)
- AT5G12280 (SWAP (Suppressor-of-White-APricot)/surp RNA-binding domain-containing protein)
- AT3G48835 (polynucleotide adenylyltransferase domain/RNA recognition motif protein)
- MAC3B (MOS4-associated complex 3B)
- AT3G27600 (SWAP (Suppressor-of-White-APricot)/surp RNA-binding domain-containing protein)
- AT1G60900 (U2 snRNP auxilliary factor, large subunit, splicing factor)
- SNRNP-G (Putative small nuclear ribonucleoprotein G)
- AT5G51410 (LUC7 N terminus domain-containing protein)
- AT2G32600 (hydroxyproline-rich glycoprotein family protein)
- PRP40B (pre-mRNA-processing protein 40B)
- AT1G14640 (SWAP (Suppressor-of-White-APricot)/surp domain-containing protein)
- PRP39-2 (Tetratricopeptide repeat (TPR)-like superfamily protein)
- AT1G17130 (coiled-coil protein (DUF572))
- PRP40A (pre-mRNA-processing protein 40A)
- AT3G13210 (crooked neck protein, putative / cell cycle protein)
- AT3G43250 (coiled-coil protein (DUF572))
- MEE5 (Ribosomal protein S5/Elongation factor G/III/V family protein)
- AT1G18050 (SWAP/surp RNA-binding domain protein)
- AT2G42330 (GC-rich sequence DNA-binding factor-like protein with Tuftelin interacting domain-containing protein)
- STIPL1 (GC-rich sequence DNA-binding factor-like protein with Tuftelin interacting domain-containing protein)
- AT1G54590 (pre-mRNA-splicing factor-like protein)
- AT5G45990 (crooked neck protein, putative / cell cycle protein)
- smB (small nuclear ribonucleoprotein associated protein B)
- AT5G44500 (Small nuclear ribonucleoprotein family protein)
- AT2G43960 (SWAP (Suppressor-of-White-APricot)/surp domain-containing protein)
- MAC5C (CCCH-type zinc fingerfamily protein with RNA-binding domain-containing protein)

GO term: U2-type spliceosomal complex
Any spliceosomal complex that forms during the splicing of a messenger RNA primary transcript to excise an intron that has canonical consensus sequences near the 5' and 3' ends.
Identifier: GO:0005684
Synonyms: major (U2-type) spliceosomal complex; major spliceosomal complex
Parent terms: is a spliceosomal complex
Child terms with annotated genes: commitment complex (10); U2-type prespliceosome (29); U2-type catalytic step 1 spliceosome (8); U2-type catalytic step 2 spliceosome (10); U2-type post-mRNA release spliceosomal complex (2); U2-type post-spliceosomal complex (2)
